Disease: Coronary Vessel Anomalies
Species: Mus musculus
Database: Rat Genome Database disease ontology annotations
Description: Malformations of CORONARY VESSELS, either arteries or veins. Included are anomalous origins of coronary arteries; ARTERIOVENOUS FISTULA; CORONARY ANEURYSM; MYOCARDIAL BRIDGING; and others.
Identifier: DOID:9000018
Synonyms: Coronary Vessel Anomaly
Parent terms: is a congenital heart disease
Child terms with annotated genes: Spontaneous Coronary Artery Dissection (3)
Evidence codes: IMP mutant phenotype; ISO sequence orthology

Genes annotated directly (2):
- Gpc3 (glypican 3): IMP PMID:19733558
- Gclc (glutamate-cysteine ligase, catalytic subunit): ISO from CTD PMID:12598062

Further genes annotated to more specific terms (3):
F3, Phactr1, Smad3
